Gene list: GOBP_PROTEIN_N_LINKED_GLYCOSYLATION
Species: Homo sapiens
Database: MSigDB 2026.2.Hs, GO biological process
Description: protein N-linked glycosylation
Exact source: GO:0006487

Members (90):
ALG1 ALG10 ALG10B ALG11 ALG12 ALG13 ALG14 ALG2 ALG3 ALG5 ALG6 ALG8 ALG9 B4GALNT2 B4GALT1 B4GALT7 DAD1 DDOST DERL3 DHDDS DOLPP1 DPAGT1 DPM1 DPM2 DPM3
ENGASE ENTPD5 ENTPD6 FUT3 FUT4 FUT5 FUT6 FUT8 FUT9 GAL3ST1 GANAB GANC GNPTAB GNPTG GORAB KRTCAP2 MAGT1 MAN1A1 MAN1A2 MAN1B1 MAN1C1 MAN2A1 MAN2A2 MGAT1 MGAT2
MGAT3 MGAT4A MGAT4B MGAT4C MGAT4D MGAT5 MGAT5B MOGS MPDU1 NUDT14 NUS1 OST4 OSTC PGM3 PMM1 PMM2 POFUT3 POFUT4 PRKCSH RFT1 RPN1 RPN2 SLC39A8 SRD5A3 ST3GAL1
ST3GAL4 ST6GAL1 ST8SIA1 ST8SIA2 ST8SIA3 ST8SIA4 ST8SIA5 ST8SIA6 STT3A STT3B TMEM258 TUSC3 UBE2J1 UGGT1 UGGT2
